# negative regulation of cGAS/STING signaling pathway

Organism: Rattus norvegicus
Source: Gene Ontology annotations
Aspect: biological process
Evidence codes: IEA electronic annotation; ISO sequence orthology; ISS sequence or structural similarity

Any process that stops, prevents or reduces the frequency, rate or extent of cGAS/STING signaling pathway.

Genes annotated directly (3):
- Aars2 (alanyl-tRNA synthetase 2, mitochondrial): involved in, ISS; IEA; ISO
- Enpp3 (ectonucleotide pyrophosphatase/phosphodiesterase 3): involved in, ISS; ISO
- Smpdl3a (sphingomyelin phosphodiesterase, acid-like 3A): involved in, ISS; IEA; ISO

Genes annotated directly: involved in, ISO (9):
- Akt1 (AKT serine/threonine kinase 1)
- Irgm (immunity-related GTPase M)
- Lyplal1 (lysophospholipase-like 1)
- Pcbp2 (poly(rC) binding protein 2)
- Ppp6c (protein phosphatase 6, catalytic subunit)
- Prkdc (protein kinase, DNA-activated, catalytic subunit)
- Spsb3 (splA/ryanodine receptor domain and SOCS box containing 3)
- Usp18 (ubiquitin specific peptidase 18)
- Zdhhc18 (zDHHC palmitoyltransferase 18)

Genes annotated directly: involved in, IEA; ISO (6):
- Trex1 (three prime repair exonuclease 1)
- Prmt5 (protein arginine methyltransferase 5)
- Banf1 (barrier to autointegration nuclear assembly factor 1)
- Aurkb (aurora kinase B)
- Parp1 (poly (ADP-ribose) polymerase 1)
- Peli2 (pellino E3 ubiquitin protein ligase family member 2)

Identifier: GO:0160049
Parent terms: is a negative regulation of cytoplasmic pattern recognition receptor signaling pathway
Regulates: negatively regulates cGAS/STING signaling pathway
